# MP_ABNORMAL_SPLENOCYTE_PROLIFERATION

Organism: Mus musculus
Source: MSigDB 2026.2.Mm, Mammalian Phenotype Ontology

anomaly in the ability of a splenocyte cell population to undergo expansion by cell division

Members (33):
Ccne1, Tnfrsf9, Rnf128, Ifngr1, Tlr7, Ntan1, Vdr, Pomc, Timd4, Eef1e1, Ccr2, Ctc1, Cdkn2a, Tnfsf14, Oprm1, Apex2, Prkcq, Cd247, Cbx2, Flg, Ifng, Cxcl10, Tlr2, Bmi1, Ptpn6,
Il2, Trp53, Chi3l1, Crlf2, Sigirr, Ticam1, Mtor, Cd28

Exact source: MP:0009334
